Organism: Drosophila melanogaster
Source: Alliance of Genome Resources disease annotations
Evidence codes: IEA electronic annotation

Associated genes (1):
- Iml1 (Increased minichromosome loss 1): implicated via orthology, IEA based on depdc5 (Dre)

Further genes annotated to more specific terms (101):
- 14-3-3zeta (14-3-3zeta)
- Act42A (Actin 42A)
- Act57B (Actin 57B)
- Act5C (Actin 5C)
- Act79B (Actin 79B)
- Act87E (Actin 87E)
- Act88F (Actin 88F)
- Adk1 (Adenosine kinase 1)
- Adk2 (Adenosine kinase 2)
- Adk3 (Adenosine kinase 3)
- Ak2 (Adenylate kinase 2)
- alphaSnap (alpha Soluble NSF attachment protein)
- bib (big brain)
- cac (cacophony)
- Cdc42 (Cell division cycle 42)
- CG10226 (uncharacterized protein)
- CG15537 (uncharacterized protein)
- CG17139 (uncharacterized protein)
- CG17140 (uncharacterized protein)
- CG17528 (uncharacterized protein)
- CG17633 (uncharacterized protein)
- CG18417 (uncharacterized protein)
- CG2915 (uncharacterized protein)
- CG3097 (uncharacterized protein)
- CG31495 (uncharacterized protein)
- CG32379 (uncharacterized protein)
- CG4017 (uncharacterized protein)
- CG42264 (uncharacterized protein)
- CG4408 (uncharacterized protein)
- CG8539 (uncharacterized protein)
- CG8560 (uncharacterized protein)
- CG8562 (uncharacterized protein)
- CG8563 (uncharacterized protein)
- clumsy (clumsy)
- comt (comatose)
- Cyfip (Cytoplasmic FMR1 interacting protein)
- dlg1 (discs large 1)
- Drip (drip)
- Dronc (Death regulator Nedd2-like caspase)
- Dysb (Dysbindin)
- Eglp1 (Entomoglyceroporin 1)
- Eglp2 (Entomoglyceroporin 2)
- Eglp4 (Entomoglyceroporin 4)
- esn (espinas)
- foxo (forkhead box, sub-group O)
- Gat (GABA transporter)
- Gdh (Glutamate dehydrogenase)
- GluRIIB (Glutamate receptor IIB)
- GluRIIE (Glutamate receptor IIE)
- Grik (grik)
- Gs1 (Glutamine synthetase 1)
- Gs2 (Glutamine synthetase 2)
- HDAC1 (Histone deacetylase 1)
- hh (hedgehog)
- Hk (Hyperkinetic)
- homer (homer)
- hts (hu li tai shao)
- Ih (I[[h]] channel)
- kay (kayak)
- Mdr49 (Multi drug resistance 49)
- Mdr50 (Multi drug resistance 50)
- Mdr65 (Multi drug resistance 65)
- mTor (mechanistic Target of rapamycin)
- nAChRalpha1 (nicotinic Acetylcholine Receptor alpha1)
- nAChRalpha2 (nicotinic Acetylcholine Receptor alpha2)
- nAChRalpha3 (nicotinic Acetylcholine Receptor alpha3)
- nAChRalpha4 (nicotinic Acetylcholine Receptor alpha4)
- nAChRbeta1 (nicotinic Acetylcholine Receptor beta1)
- nAChRbeta2 (nicotinic Acetylcholine Receptor beta2)
- nec (necrotic)
- Nmdar2 (NMDA receptor 2)
- Nos (Nitric oxide synthase)
- NPFR (Neuropeptide F receptor)
- Nprl2 (Nitrogen permease regulator-like 2)
- Nprl3 (Nitrogen permease regulator-like 3)
- para (paralytic)
- pk (prickle)
- porin (porin)
- Porin2 (Porin2)
- Ptp99A (Protein tyrosine phosphatase 99A)
- Sh (Shaker)
- sky (skywalker)
- SLO2 (slowpoke 2)
- sNPF-R (short neuropeptide F receptor)
- Spn27A (Serpin 27A)
- Spn28B (Serpin 28B)
- Spn28Da (Serpin 28Da)
- Spn28F (Serpin 28F)
- Spn31A (Serpin 31A)
- Spn38F (Serpin 38F)
- Spn42Dc (Serpin 42Dc)
- Spn42Dd (Serpin 42Dd)
- Spn43Aa (Serpin 43Aa)
- Spn47C (Serpin 47C)
- Spn53F (Serpin 53F)
- Spn55B (Serpin 55B)
- Spn88Ea (Serpin 88Ea)
- Spn88Eb (Serpin 88Eb)
- Src42A (Src oncogene at 42A)
- tau (tau)
- VGAT (Vesicular GABA Transporter)

Disease: focal epilepsy
An epilepsy that is characterized by seizures that are preceded by an isolated disturbance of a cerebral function and arise from an epileptic focus, a small portion of the brain that serves as the irritant driving the epileptic response.
Identifier: DOID:2234
Synonyms: abdominal epilepsy; amygdalo-hippocampal epilepsies; Amygdalo-Hippocampal Epilepsy; benign occipital epilepsies; Benign Occipital Epilepsy; Childhood Benign Focal Epilepsy
Parent terms: is a epilepsy
Child terms with annotated genes: familial focal epilepsy with variable foci (4); temporal lobe epilepsy (90); benign epilepsy with centrotemporal spikes (1); frontal lobe epilepsy (7)
